Organism: Rattus norvegicus
Source: Alliance of Genome Resources disease annotations
Evidence codes: IEA electronic annotation

Associated genes (1):
- C8b (complement C8 beta chain): implicated via orthology, IEA based on C8B (Hsa)

Disease: type II complement component 8 deficiency
A complement deficiency that is characterized by deficiency of the beta subunit of complement protein 8, which causes increased susceptibility to recurrent bacterial infections, especially to Neisseria meningitidis, and has material basis in autosomal recessive inheritance of mutation in the C8B gene, which produces the beta subunit of complement component 8 important in forming membrane attack complexes.
Identifier: DOID:0060302
Synonyms: C8B deficiency; C8 BETA DEFICIENCY; C8B-RELATED CONDITION; C8D2; C8 deficiency type II; complement component 8B deficiency
Parent terms: is a hypersensitivity reaction type III disease; is a complement deficiency
